Ventral part of the lateral geniculate complex
Mus musculus (genes given as human orthologs), Harmonizome dataset Allen Brain Atlas Adult Mouse Brain Tissue Gene Expression Profiles

Set type: tissue
Association: gene-tissue associations by differential expression of gene across tissues
Measurement: gene expression by in situ hybridization

High expression (454):
OR7C2 RMC1 PSTPIP2 ASCC2 IQCH DDX25 AP1S3 COG4 COQ8A OSR2 DTX3L SNX2 TRIM33 TPRG1 OMD LRRD1 SLC24A3 CYP11A1 SLC23A1 MAGEB18 SCIN SAP30BP ADORA1 UQCRC2 LNX1
RABGAP1L CHST6 DLAT TELO2 SERPINB2 SLC25A51 EFCC1 NUDT19 TMEM116 SRA1 ZFC3H1 PTP4A2 CZIB RAP1B IRF2 CAMK1D THPO TIPE3 VDAC1 KPNA3 PPP2R3A ARL1 RBP2 FCAMR NUP35
CDC14B ACSL4 SLC10A3 RRS1 BORCS5 IRF6 TEX30 SPATA4 BCCIP TIMM29 CHCHD5 KCNQ2 VCL PHETA2 ORC6 UHRF2 WRN SMAD6 NIPA1 MBNL3 ZNF616 MANEA DLST CFAP70 TAGAP
SH3BP5 ARHGEF26 MINDY3 TTC36 TRAIP ABCA3 ARPC5 MMGT1 IL17RE THYN1 ADCY9 CECR2 GOLGA2 AGK ARMCX2 FGFR1OP2 AKAP14 ARF4 LRRCC1 FUCA1 TSPYL1 EIF4G1 TAB2 BRI3BP SIN3B
ATP5PD SFSWAP MRPS24 PKP2 IL7R MYCL AK4 CRLS1 POLR2G TAS2R4 NSMCE3 NEU1 TPGS2 DNAH10 CEND1 MCTS1 ERCC3 CLPX CXorf65 DNM2 CPA3 ATL3 PIH1D1 RAB3IP TP73
FKRP ZNF706 CIMIP5 TEKT3 MCAT CYB5R4 NIFK MRPS17 NARS2 ANTXRL FOXN2 OR2T1 SLC75A1 WDR5 ABO ZFP92 NPY2R MRPL1 NUP58 PFKFB2 ITIH4 SULT1C2 GDAP1L1 PSMD6 RNF14
RASGRP4 MGAT4A E2F6 JAGN1 TSPAN2 ABHD16B TSPAN7 MVD RTP2 PNPLA1 PABPC1 SDHC P2RX7 GARS1 PEX6 AP3D1 TTC8 FLOT1 CPNE4 CRPPA MYH11 SF3B5 CASZ1 CFAP276 PRSS35
GZMA TANC1 ZNF672 TRIM42 RNF19A MORC3 SEH1L PCDHA7 IPO7 DR1 VPS28 RERG NUP37 SLC1A5 VPS37B XPA DPH1 CDC42SE2 KBTBD2 PTPRG TCN2 GABBR2 BAZ1B TNFRSF25 MTCL3
KLK8 HMCES ALDH3A2 CTRC PEAK1 HTR7 FRZB PYROXD1 SLAMF1 COMMD3 LSS ZDHHC5 RIPPLY2 GALNT6 SEMA6A SLC24A2 RNF168 TMEM245 WDR62 HAO2 CIBAR1 GTF2I CDNF TRIT1 CPT1C
COL22A1 SPZ1 VAV1 FBXO11 C1RL SURF6 IGFALS ZXDC ATM BBOF1 FPR2 KCNJ13 TMEM9B SIRAL2 RPRD1A POU4F3 B4GALNT3 ZNF76 FBXL8 SLC50A1 HSD17B12 CS VPS54 NRP1 SIGLECL1
POMGNT2 MED24 ANKMY1 PTCHD3 COPS8 EIF5A CCDC157 AQP11 MMRN1 UTP25 DPPA5 CASKIN1 CCDC175 CDH24 YWHAQ LZTR1 ITGA1 OTULINL PNLIPRP2 DNAJC10 LARGE2 SLC44A5 DTWD1 NKAPL FGF13
SLITRK4 MBD1 SFMBT2 ULBP1 EIF3H CFAP95 MTCH1 COX7A2 RDH10 EXTL3 TAF12 ARHGAP39 CLIP1 FYN LMO7 NEK1 RANBP9 CEP15 NUDCD3 BANP MAGEB5 WAC CCT5 ATXN2 OXCT1
TNNT1 BCORL1 HMGCL RAB10 TMEM248 NOCT KRT12 KLHL28 BCL7C SACK1G BCL9 TBC1D7 SETD3 CETN1 PLEKHG5 OR8H1 OSMR CSTPP1 DESI1 CHLSN USH2A DGKA TNMD RPL7 RAB5IF
IL2RA RPL11 ATF1 AMN ARHGEF25 FOXI2 MAPK14 TWIST1 WHR1 ATG9A MID1IP1 PLB1 SSX2IP HSD17B4 OLIG1 PLCB2 MBOAT2 ALOX12B ZNF416 CSRP1 MTFP1 NUDT17 BOLL TDRD5 SF3B3
SPATA21 METTL21C HNRNPC FIMP1 BOK ARCN1 PRXL2C FBXW4 PARP8 INPP1 TLE1 POLR3E TAF1B BLTP1 NECTIN3 OGFRL1 WDR36 TNNT2 NPAT PPARD DCAF4 GPR152 CLSTN2 TBC1D13 SLC13A3
CCDC122 SKIC2 SLC12A2 VANGL1 ANXA10 TGS1 C1orf216 EGFL7 ST7 PGM5 MORC1 ID1 SOCS6 POP5 HDAC1 VSX1 LAG3 IDH3A TMEM167B RAMAC GALE IFI35 TEX36 MEF2A TMEM263
ST14 RECQL5 ZNF18 ACAD10 ZP3 FLAD1 GGT7 ZFAND2B LYSMD2 NDUFB7 GRIP1 UNC5C WDR64 MYO9A PPP1R7 NME4 TENT4B CLIC6 MOB3C CHRNA7 MAPK8IP2 DDX56 NUPR2 ARHGAP23 TMPRSS3
SPC24 GAL3ST1 EIF4G3 HSPBAP1 ACKR3 NLRP12 MGAT4C SYCE2 SIPA1L3 KLHL2 RBPMS DYTN ELP2 MRPS11 GPX8 C3orf18 CTTN APOL6 MIMS2 GABRA2 CCNJ EVA1B ABHD17C TLL2 INSIG2
PSMB3 RPL18A GUK1 CDK1

Low expression (595):
SLPI SPAG11B CHAF1B AXDND1 LSM12 GTSE1 NUDCD2 CD300LD GRM2 GDPD3 DPPA4 GALNT12 CAPSL EDN2 GP1BB OPN1LW SUSD3 ERICH6B DKK4 XIRP1 ANGPTL3 TMPRSS11A PCSK9 LTBR CDK15
AKR1B10 FBXL7 SULT6B1 PIK3AP1 DIPK2A OTX1 TMCO5A IMPDH1 RAC2 POU3F4 CD300LG MYH7 STK40 MYO15A PATL1 SPACA3 AVPR1A CASP3 CIMAP1C PJVK GPR149 ASB15 RPA2 MIA2 PLAC8
KCTD8 FTCD HCK GPX5 TCF21 TJP3 KASH5 DDIT4L GOT1L1 KRT75 HERC4 CATSPER3 MRPL19 RPAP1 STYXL1 STK11IP FNDC11 MMP3 BPI COL4A3 APOA1 RASAL3 LAIR1 TSPAN32 SFTPC
CDC50B ZNF879 EPYC SEMA3A PTF1A CD80 SLC7A6OS USP50 CST7 ABCC9 CCNE2 EPO AGBL2 GJA8 NSUN3 ATOH1 MAT1A PAK4 CDKN1A DNAAF5 FYB1 APOA5 GTF3A ZNF2 CCDC180
ART1 SPSB2 TATDN3 MIA SMPDL3A GLIS1 PDYN SH2D1B PADI4 OR51B6 ESYT3 HM13 PBDC1 RAD51B BSDC1 WDR46 MR1 HESX1 MYOT ERVFRD-1 CRYBA2 PPP1R3B TMPRSS11F FASTKD5 IL22RA1
KLHL10 SAMD11 HMGB4 HOXC6 HMMR CLEC1A RYR1 SLC35F2 RIPOR3 CPNE3 PTCRA RNASE9 F2RL2 LGSN RAB32 HOXC11 TTC29 FIGLA KIF2C RNF138 CD79B ZNF566 ELF3 LRRC43 ZNF688
ERICH1 SLC5A2 CYP1A1 MYO10 IFT172 SCAPER NPHP1 EBF2 PNLIP RAB29 FREM2 SLC22A1 MOB1A FGF23 A3GALT2 CD180 HMGXB4 NUDT16 GBX1 ZMIZ1 PCDHB14 PCDHB5 DTYMK GMNN DNAJB13
BPIFA2 PACC1 RGCC IGSF1 HSPA13 LOC100505478 SPIDR CXCR2 SH2B2 NOG SPATA31F1 TSTD2 C1orf52 NMB HPDL PLSCR1 ACTBL2 DNAAF11 GGCX YARS2 KLK5 SERPINI2 RFC3 DNAAF6 SLC26A8
CCR7 PARP9 CYB5D1 ISG20 NDUFB4 GARNL3 GCNT2 APLF FBXO36 MCM6 AMHR2 PLEKHS1 LETM2 FZD6 MEOX2 SORCS1 CTSE PODNL1 INHBE POLQ TSEN15 KYAT1 AFAP1L1 ZFP82 BRCA1
MS4A13 UBASH3A AFM KLK14 C14orf180 VGLL1 XIRP2 ZNF3 MYO1A IRX3 PRKAG3 PLP2 NFKB2 E2F3 EMP3 HMBS ZFAND2A TAPBP TMEM132D NYX ADAM7 HOXB6 UBQLN2 CABP4 ANKRD1
PARD6A ZC3HC1 RHBDL2 PHOX2A CFAP77 VILL ZFP90 INCENP APOC2 PPARA LMAN1L FOXS1 SHKBP1 DUSP7 HOXA4 TMEM209 GP6 DACT2 SSU72 KLHL14 MMP27 TNFRSF13C TACR2 GPC2 PKD1L1
CPSF4L PATZ1 BMP10 CLN3 FHIT CIMIP2B SATB1 JCAD OR1I1 KCNMB1 FAM124B SULT1C3 PROKR2 VEZF1 TEX35 CXorf66 NME5 PDGFD GREM1 GPR55 METTL14 RHBDL3 PCDHA6 CSN3 NT5C1A
PRDM14 ANKRD60 DNAH8 SPATA9 KCNJ8 ISG15 HMGCLL1 TNNI3 MAPK12 TLR7 SLA PDE1C CFTR LCMT2 DRC3 CMC2 GNGT2 CETN3 UBE2L6 HAPSTR1 GATC CHIA MAJIN LRP2BP BCL6B
SLC33A2 JUND ALOX5 PTCHD4 G3BP1 HELT ASB4 TFPI2 TUT1 RAD17 LIN28B SOX15 INSL6 FBLN2 ADAM33 KDELR2 PTH E2F5 CHEK1 SMAD5 SYT5 XPNPEP2 LOC100507656 CD274 TRMT10A
SPEM2 CDC6 PTPRC CCDC15 TYMS MED9 SOWAHB SIGIRR F10 SPECC1L FIG4 SH2D1A DACH1 DTX1 CDHR2 LIPM ZNF516 TCF15 HNMT CCL11 PSMD11 EIF4EBP3 SELE PMEPA1 IGBP1
AIMP1 TMEM117 CLEC4A TEX264 CATSPER2 KCNG1 ALDH3A1 SLC2A4 TRIM56 RPL3L ZNF449 ELMOD2 OR10S1 SRP14 TLX2 RABIF GIMAP8 KLKB1 LARS2 NKG7 RNF183 TMEM109 MAP3K20 TAS2R16 RBBP5
GK2 KDF1 ZNF32 KCNH7 AASS SLC19A2 CASP14 MAN2B1 CLDN4 IL10 NOM1 SLC47A1 RDH16 SHROOM1 ANKS6 IL1B SLC22A2 DNASE1L3 TGM6 CAMP GSTA3 ITGA5 IL2RG PSMA8 TRIB1
SLC30A1 SAXO1 MSS51 SERPINA12 PAH LZTS3 GPR65 UPK3BL1 MYL4 WDFY4 ZNF595 SPATA13 ZFP64 TEAD4 CLDN12 KCNH5 POU5F2 PLA2G4A WNT2 NR2E1 IFT27 IL17RC SAG DECR1 CLN6
CCDC9B INVS GNG4 KLK3 FAM216B SSC5D DMTF1 ANKRD27 EXD1 FOXF2 USP29 BNIP3L MYO1F ELAVL1 DNLZ SEMA5B FREY1 MAGEA11 NUAK1 TICRR NUDT22 ZMPSTE24 SYT4 CHPT1 EPOP
FFAR3 MAPK3 NRIP2 TMEM252 DMBX1 PDE6H S100A5 CD300LB SLC40A1 ART5 KLF1 TTC7A B4GALNT2 ARFGEF1 FECH N4BP3 PROP1 ZNF558 MCM3AP AKR1B1 TWNK MOGAT1 COXFA4L3 RRAS MINPP1
ZC2HC1C CARF TNFSF18 CRADD CERS5 VPREB3 MARCHF4 NKAIN3 S100A6 HCRTR2 PTPN9 PKD1L3 PPM1G DGKI FGF14 FAM76A AIPL1 TEX47 PPIH COLEC10 TMEM171 FTMT ZMAT2 SLC16A5 DYRK1B
PKMYT1 ITGA11 ZNF726 COX15 SERPINA11 UTRN POLR2K BBS5 LY9 DRC10 TCTN2 CHSY3 HCN3 ITGA2B TFE3 ZNF266 HIKESHI ADCYAP1 LSP1 MTM1 SEMA4C PIP5K1B TGFB1 PRDM2 GOLGA4
C17orf58 KCNG2 GP9 THUMPD2 TMEM89 CUL4B CPA4 LYZL6 CXCL3 CALCR VSIG2 GMPR MRGPRX2 SMG7 YPEL1 HGD HIPK3 PROX2 PPP1R1A CYTIP ZNF106 POLD1 STAMBPL1 KRT32 PYGL
ITGAX LRIF1 PAK2 NRM MRPS2 DNAAF9 SUB1 TRIM68 SPTSSB SMIM8 MASP2 ALG5 HES7 MEFV KCNJ1 OPHN1 MARS1 ACRBP C9orf40 PPL
